# Empty sella turcica

Organism: Homo sapiens
Source: Human Phenotype Ontology gene annotations

Empty sella or arachnoidocele has been defined as the herniation of the subarachnoid space within the sella turcica, associated with elongated pituitary stalk and flattening of the pituitary gland.

Genes with this phenotype in their diseases (4):
- AEBP1 (AE binding protein 1): Ehlers-Danlos syndrome, classic-like, 2 (OMIM:618000, 1/4)
- DNA2 (DNA replication helicase/nuclease 2): Rothmund-Thomson syndrome type 4 (OMIM:620819, 1/7)
- MAU2 (MAU2 sister chromatid cohesion factor): Cornelia de Lange syndrome 7 (OMIM:621570, 2/11)
- ZRSR2 (zinc finger CCCH-type, RNA binding motif and serine/arginine rich 2): orofaciodigital syndrome 21 (OMIM:301132, 1/1)

Identifier: HP:6000483
Synonyms: Arachnoidocele
Parent terms: is a Abnormal sella turcica morphology
